Organism: Homo sapiens
Source: Enrichr library HuBMAP ASCTplusB augmented 2022
Set type: marker genes of a cell type
Resource: https://hubmapconsortium.github.io/ccf-asct-reporter/

Genes (104):
- RP11-293K19.1
- RP11-274E6.1
- RP11-270C12.3
- RP11-289K10.1
- RP11-272L13.2
- RP11-273P3.1
- RP11-271K11.5
- RP11-286H14.1
- RP11-274B21.12
- RP11-289E15.1
- RP11-281O15.2
- RP11-294C11.11
- RP11-288G3.3
- RP11-285M22.2
- RP11-283C24.2
- PTGDR2 (prostaglandin D2 receptor 2)
- RP11-293F5.8
- RP11-274B21.13
- RP11-294C11.10
- RP11-293G6__B.8
- RP11-274B21.1
- RP11-281P11.1
- RP11-288H12.3
- RP11-290P14.2
- RP11-293D9.2
- RP11-291L22.9
- RP11-291L19.1
- RP11-284B18.3
- CD79A (CD79a molecule)
- RP11-288D15.1
- RP11-281O15.5
- RP11-28B23.1
- RP11-287J9.1
- RP11-292K15.2
- RP11-274B18.3
- RP11-281H11.2
- RP11-291O7.1
- RP11-293B7.1
- RP11-288E14.2
- RP11-287D1.3
- RP11-272G22.3
- RP11-290D2.5
- RP11-287F9.1
- RP11-290L1.4
- RP11-270L13.1
- RP11-272M24.2
- RP11-28P17.3
- RP11-288G3.4
- RP11-290L1.6
- RP11-271C24.3
- RP11-272J7.6
- RP11-274B21.4
- RP11-291C6.1
- RP11-286H14.2
- RP11-270M14.1
- RP11-293I14.2
- RP11-274B21.5
- RP11-272P10.3
- RP11-289I10.2
- RP11-288K12.1
- RP11-289I10.3
- RP11-272G22.2
- CD19 (CD19 molecule)
- RP11-293A21.2
- RP11-292I17.1
- RP11-284H12.1
- RP11-274B21.2
- RP11-274B21.3
- RP11-284L19.1
- RP11-274E7.2
- RP11-271K11.1
- RP11-294C11.3
- RP11-282M16.1
- RP11-28O3.1
- RP11-281O15.7
- RP11-292K15.1
- RP11-290L7.3
- ITGAM (integrin subunit alpha M)
- RP11-274J15.2
- RP11-289A15.1
- RP11-270F18.2
- RP11-281B1.2
- RP11-290L7.5
- RP11-294C11.1
- RP11-271K11.6
- RP11-285A15.1
- RP11-286N22.8
- RP11-292B8.2
- RP11-270B14.1
- RP11-290L1.7
- RP11-290H9.2
- RP11-281J9.1
- RP11-290O12.1
- RP11-286H14.4
- RP11-274E7.1
- RP11-290I21.2
- RP11-282M24.1
- RP11-291H24.1
- RP11-293B20.2
- RP11-272L13.4
- RP11-288C17.1
- RP11-286B5.1
- RP11-272G22.1
- RP11-288C17.3

Gene list: B cell - Large Intestine
